Organism: Mus musculus
Source: MSigDB 2026.2.Mm, GO biological process

Members (5):
Gopc Mtor Hk1 Grk6 Trpv1

Gene set: GOBP_NEGATIVE_REGULATION_OF_ANION_TRANSMEMBRANE_TRANSPORT
negative regulation of anion transmembrane transport
Exact source: GO:1903960
